# tetrahydrofolylpolyglutamate synthase activity

Organism: Macaca mulatta
Source: Gene Ontology annotations
Aspect: molecular function
Evidence codes: IBA biological aspect of ancestor; IEA electronic annotation

Catalysis of the reaction: ATP + tetrahydrofolyl-(Glu)(n) + L-glutamate = ADP + phosphate + tetrahydrofolyl-(Glu)(n+1).

Genes annotated directly (1):
- FPGS (folylpolyglutamate synthase): enables, IBA; IEA

Identifier: GO:0004326
Synonyms: folylpolyglutamate synthase activity
Parent terms: is a acid-amino acid ligase activity
